microRNA set: GO0045663 positive regulation of myoblast differentiation
Species: Mus musculus
Database: miEAA, miRWalk GO mature

microRNAs (15):
- mmu-miR-425-5p
- mmu-miR-24-3p
- mmu-miR-26a-5p
- mmu-miR-297a-5p
- mmu-miR-17-5p
- mmu-miR-9-5p
- mmu-miR-27b-3p
- mmu-miR-223-3p
- mmu-miR-190a-5p
- mmu-miR-15a-5p
- mmu-mir-29a
- mmu-miR-30e-5p
- mmu-miR-19b-3p
- mmu-miR-340-5p
- mmu-miR-34b-5p
